KCTD10 (Homo sapiens): relations recorded in curated interaction databases

KCTD10 interacts with ABCE1 (BioGRID) [PMID 31280863]; ACADVL (BioGRID) [PMID 31280863]; ACTB (IntAct/BioGRID) [PMID 26496610, 31280863]; ADAP2 (IntAct/BioGRID) [PMID 26186194, 28514442, 33961781]; AGPS (BioGRID) [PMID 31280863]; AGRP (IntAct/BioGRID) [PMID 28514442]; AIFM1 (BioGRID) [PMID 31280863]; ANLN (BioGRID) [PMID 31586073]; APOD (BioGRID) [PMID 31280863]; ARIH1 (IntAct/BioGRID) [PMID 27565346, 28514442, 33961781]; ATAD3A (BioGRID) [PMID 31280863]; ATG16L1 (BioGRID) [PMID 31280863]; ATP6V1A (BioGRID) [PMID 31280863]; ATXN3 (IntAct/BioGRID) [PMID 19615732]; BMI1 (IntAct/BioGRID) [PMID 34316702]; CAPZA2 (IntAct/BioGRID) [PMID 26496610]; CCDC157 (BioGRID) [PMID 31280863]; CDKN2AIP (BioGRID) [PMID 31280863]; CELA2A (BioGRID) [PMID 33961781]; CEP170 (BioGRID) [PMID 30404837]; CEP76 (IntAct/BioGRID) [PMID 28514442, 33961781]; CEP97 (BioGRID) [PMID 30404837]; CFAP36 (IntAct/BioGRID) [PMID 28514442, 33961781]; CIMAP1D (IntAct/BioGRID) [PMID 28514442, 33961781]; CIT (BioGRID) [PMID 31586073].
KCTD10 interacts with CKAP4 (BioGRID) [PMID 31280863]; COPS5 (IntAct/BioGRID) [PMID 21145461]; COPS6 (IntAct/BioGRID) [PMID 21145461]; CPSF6 (BioGRID) [PMID 31280863]; CPT2 (BioGRID) [PMID 31280863]; CTNNBL1 (BioGRID) [PMID 31280863]; CUL3 (IntAct/BioGRID) [PMID 19295130, 21145461, 25401743, 28499918, 28514442, 28963344 and 6 more]; DBN1 (IntAct/BioGRID) [PMID 26496610]; DCUN1D1 (IntAct/BioGRID) [PMID 21145461]; DCX (BioGRID) [PMID 33961781]; DDX39A (BioGRID) [PMID 32393512]; DDX5 (BioGRID) [PMID 31280863]; DLAT (BioGRID) [PMID 31280863]; DVL3 (IntAct/BioGRID) [PMID 32296183]; ECT2 (BioGRID) [PMID 31586073]; EDEM2 (BioGRID) [PMID 31280863]; EEF1A1 (BioGRID) [PMID 31280863]; EIF3D (BioGRID) [PMID 31280863]; EPN2 (BioGRID) [PMID 31280863]; EPN3 (IntAct/BioGRID) [PMID 26186194, 28514442, 33961781]; EXOSC1 (IntAct/BioGRID) [PMID 28514442, 33961781]; FAF1 (BioGRID) [PMID 26389662]; FAM133A (BioGRID) [PMID 33961781]; FARSB (BioGRID) [PMID 31280863]; FKBP9 (BioGRID) [PMID 31280863].
KCTD10 interacts with FLNA (IntAct/BioGRID) [PMID 26496610]; FMNL1 (BioGRID) [PMID 23182705]; FUBP3 (BioGRID) [PMID 31280863]; FXR1 (BioGRID) [PMID 31280863]; GALNT1 (BioGRID) [PMID 31280863]; GBP1 (BioGRID) [PMID 31280863]; GLMN (IntAct/BioGRID) [PMID 28514442, 33961781]; GNL3 (BioGRID) [PMID 31280863]; GPC3 (BioGRID) [PMID 31280863]; HNF4A (BIND) [PMID 14988562]; HNRNPH2 (BioGRID) [PMID 33961781]; HNRNPL (BioGRID) [PMID 31280863]; HNRNPR (BioGRID) [PMID 31280863]; HOXA5 (BioGRID) [PMID 33961781]; HOXB6 (BioGRID) [PMID 33961781]; HSPA7 (BioGRID) [PMID 31280863]; HSPB2 (BioGRID) [PMID 33961781]; IGF2BP1 (BioGRID) [PMID 31280863]; IGF2BP3 (BioGRID) [PMID 31280863]; IREB2 (BioGRID) [PMID 31280863]; IRF2BP2 (BioGRID) [PMID 31280863]; IRGQ (BioGRID) [PMID 31280863]; ITSN2 (BioGRID) [PMID 22558309]; KALRN (BioGRID) [PMID 31280863]; KCTD13 (IntAct/BioGRID) [PMID 19615732, 26186194, 28514442, 32296183, 33961781].
KCTD10 interacts with KDM8 (BioGRID) [PMID 31280863]; KIF14 (BioGRID) [PMID 31586073]; KIF23 (BioGRID) [PMID 31586073]; KIR3DL2 (IntAct/BioGRID) [PMID 28514442, 33961781]; KRT10 (BioGRID) [PMID 31280863]; KXD1 (BioGRID) [PMID 33961781]; LIMA1 (IntAct/BioGRID) [PMID 26496610]; LMNA (BioGRID) [PMID 31280863]; LMNB1 (BioGRID) [PMID 31280863]; LMNB2 (BioGRID) [PMID 31280863]; LMO2 (IntAct/BioGRID) [PMID 28514442, 33961781]; LSM3 (BioGRID) [PMID 33961781]; LY6G6F (BioGRID) [PMID 33961781]; MAB21L2 (IntAct/BioGRID) [PMID 28514442]; MAP3K7 (BioGRID) [PMID 31280863]; MARCKS (BioGRID) [PMID 31280863]; MAVS (BioGRID) [PMID 31280863]; MINDY3 (IntAct/BioGRID) [PMID 28514442]; MTURN (BioGRID) [PMID 33961781]; MYO18A (IntAct/BioGRID) [PMID 26496610]; MYO1C (IntAct/BioGRID) [PMID 26496610]; NCL (BioGRID) [PMID 31280863]; NEDD8 (IntAct/BioGRID) [PMID 21145461]; NELFA (BioGRID) [PMID 31280863]; NELFB (BioGRID) [PMID 31280863].
KCTD10 interacts with NHERF2 (BioGRID) [PMID 33961781]; NOTCH1 (BioGRID) [PMID 25401743]; NPLOC4 (BioGRID) [PMID 31280863]; NRP1 (IntAct/BioGRID) [PMID 28514442, 33961781]; NT5E (BioGRID) [PMID 31280863]; NTAQ1 (IntAct/BioGRID) [PMID 32296183]; PAPSS2 (BioGRID) [PMID 31280863]; PCLO (BioGRID) [PMID 31280863]; PCNA (BioGRID) [PMID 19125419]; PDIA6 (BioGRID) [PMID 33961781]; PDLIM5 (BioGRID) [PMID 31280863]; PLS3 (BioGRID) [PMID 31280863]; POC1A (BioGRID) [PMID 33961781]; PPM1G (BioGRID) [PMID 31280863]; PPP1R21 (IntAct/BioGRID) [PMID 28514442, 33961781]; PRKCSH (BioGRID) [PMID 31280863]; PTPN11 (BioGRID) [PMID 31280863]; PVR (BioGRID) [PMID 31280863]; RABGEF1 (IntAct/BioGRID) [PMID 28514442, 33961781]; RAD23B (IntAct/BioGRID) [PMID 28514442, 33961781]; RBBP5 (BioGRID) [PMID 31280863]; RBM39 (BioGRID) [PMID 31280863]; RBX1 (BioGRID) [PMID 33504946, 33961781]; RHOB (IntAct) [PMID 19637314]; RNF2 (BioGRID) [PMID 24457600].
KCTD10 interacts with RPA1 (BioGRID) [PMID 31280863]; RPL19 (BioGRID) [PMID 31280863]; RPL6 (BioGRID) [PMID 31280863]; RPN1 (BioGRID) [PMID 31280863]; SCARB1 (BioGRID) [PMID 31280863]; SDHA (BioGRID) [PMID 31280863]; SETD3 (BioGRID) [PMID 31280863]; SF1 (BioGRID) [PMID 31280863]; SH3KBP1 (BioGRID) [PMID 19531213, 33961781]; SNW1 (BioGRID) [PMID 31280863]; SNX1 (BioGRID) [PMID 31280863]; SNX2 (BioGRID) [PMID 31280863]; SOST (IntAct/BioGRID) [PMID 28514442, 33961781]; SPATS2 (BioGRID) [PMID 31280863]; STIP1 (BioGRID) [PMID 31280863]; STT3A (BioGRID) [PMID 31280863]; STXBP1 (BioGRID) [PMID 31280863]; STXBP2 (BioGRID) [PMID 31280863]; STXBP3 (BioGRID) [PMID 31280863]; SURF6 (BioGRID) [PMID 33961781]; SV2A (BioGRID) [PMID 31280863]; SYNCRIP (BioGRID) [PMID 31280863]; TBX20 (BioGRID) [PMID 33961781]; TCEA2 (IntAct/BioGRID) [PMID 32296183]; TEX11 (IntAct/BioGRID) [PMID 32296183].
KCTD10 interacts with TICAM1 (BioGRID) [PMID 31511519]; TKT (BioGRID) [PMID 31280863]; TNFAIP1 (IntAct/BioGRID) [PMID 22810651, 26186194, 28514442, 32296183, 32327643, 33961781]; TNFAIP3 (IntAct/BioGRID) [PMID 28514442, 33961781]; TNIP2 (BioGRID) [PMID 27609421]; TOM1 (BioGRID) [PMID 33961781]; TOMM70 (BioGRID) [PMID 31280863]; UBC (IntAct/BioGRID) [PMID 16196087, 20360068, 26496610]; UBE2M (BioGRID) [PMID 28581483]; UBXN1 (IntAct/BioGRID) [PMID 26186194, 26389662, 28514442, 33961781]; UBXN7 (BioGRID) [PMID 26389662]; USP13 (IntAct/BioGRID) [PMID 19615732]; USP25 (IntAct/BioGRID) [PMID 19615732, 28514442, 28619731, 33961781]; USP39 (BioGRID) [PMID 31280863]; UTP3 (BioGRID) [PMID 31280863]; UTRN (BioGRID) [PMID 31280863]; VEGFB (BioGRID) [PMID 33961781]; WASF2 (BioGRID) [PMID 31280863]; XRCC3 (IntAct/BioGRID) [PMID 26496610]; YJU2B (BioGRID) [PMID 33961781]; YTHDF2 (BioGRID) [PMID 31280863]; YTHDF3 (BioGRID) [PMID 31280863]; ZRANB1 (BioGRID) [PMID 33853758].